Organism: Drosophila melanogaster
Source: FlyBase gene groups

Members (2):
- tRNA:Leu-TAG-1-1 (transfer RNA:Leucine-TAG 1-1)
- tRNA:Leu-TAG-1-2 (transfer RNA:Leucine-TAG 1-2)

Gene group: Cytosolic leucine-tag transfer rnas (TRNA-C-LEU-TAG)
Identifier: FBgg0000435
Parent terms: subgroup of Cytosolic leucine transfer rnas (TRNA-C-LEU)
